Organism: Bos taurus
Source: Gene Ontology annotations
Aspect: biological process
Evidence codes: ISS sequence or structural similarity

Genes annotated directly (1):
- NMB (neuromedin B): involved in, ISS

GO term: Leydig cell proliferation
The multiplication or reproduction of Leydig cells, resulting in the expansion of a cell population. Leydig cells are interstitial cells located adjacent to the seminiferous tubules in the testis which produce testosterone.
Identifier: GO:0160024
Parent terms: is a cell population proliferation
